# BLOC1S3

Organism: Homo sapiens
Source: miEAA, miRTarBase mature

microRNAs (47):
hsa-miR-106b-5p, hsa-miR-1225-3p, hsa-miR-1233-3p, hsa-miR-1247-3p, hsa-miR-1268a, hsa-miR-1268b, hsa-miR-17-5p, hsa-miR-1827, hsa-miR-203b-3p, hsa-miR-20a-5p, hsa-miR-20b-5p, hsa-miR-214-5p, hsa-miR-323a-5p, hsa-miR-3672, hsa-miR-378a-3p, hsa-miR-3929, hsa-miR-3940-3p, hsa-miR-4478, hsa-miR-4524a-3p, hsa-miR-4649-3p, hsa-miR-4676-5p, hsa-miR-4680-5p, hsa-miR-4722-5p, hsa-miR-4755-3p, hsa-miR-4768-3p,
hsa-miR-485-5p, hsa-miR-500a-5p, hsa-miR-519d-3p, hsa-miR-548n, hsa-miR-562, hsa-miR-575, hsa-miR-6514-3p, hsa-miR-665, hsa-miR-6746-5p, hsa-miR-6771-5p, hsa-miR-6807-5p, hsa-miR-6808-5p, hsa-miR-6811-3p, hsa-miR-6858-3p, hsa-miR-6864-3p, hsa-miR-6884-5p, hsa-miR-6893-5p, hsa-miR-7158-3p, hsa-miR-7160-5p, hsa-miR-876-3p, hsa-miR-93-5p, hsa-miR-940
